# Rods, Eye

Organism: Mus musculus
Source: singleCellBase
Tissue: Eye

Markers, PMID 32620864 (4):
Nrl, Crb1, Rho, Gnat1

Papers: Comprehensive identification of mRNA isoforms reveals the diversity of neural cell-surface molecules with roles in retinal development and disease
